Phenotype: Abducens palsy
Species: Homo sapiens
Database: Human Phenotype Ontology gene annotations
Description: Malfunction of the abducens nerve as manifested by impairment of the ability of the affected eye to be moved outward. Patients who develop abducens nerve palsy often present with binocular horizontal diplopia, which is a double vision when looking at objects side by side. There will be a notable weakness of the ipsilateral lateral rectus muscle leading to a deficit in of eye abduction on the affected side. Some patients may present with a constant head turning movement to maintain binocular fusion and to lessen the degree of diplopia.
Identifier: HP:0006897
Synonyms: Abducens nerve palsy; Abducens nerve paralysis; Abducens nerve paresis; Cranial nerve VI palsy; Lateral rectus muscle denervation paresis; Sixth nerve palsy
Parent terms: is a Cranial nerve paralysis

Genes with this phenotype in their diseases (10):
- NAXE (NAD(P)HX epimerase): encephalopathy, progressive, early-onset, with brain edema and/or leukoencephalopathy, 1 (OMIM:617186, 1/6)
- MEN1 (menin 1): Prolactinoma (ORPHA:2965, occasional)
- PSAP (prosaposin): Gaucher disease due to saposin C deficiency (OMIM:610539, 1/1)
- TMEM67 (transmembrane protein 67): RHYNS syndrome (ORPHA:140976, frequent)
- AIP (AHR interacting HSP90 co-chaperone): Prolactinoma (ORPHA:2965, occasional)
- CDH23 (cadherin related 23): TSH-secreting pituitary adenoma (ORPHA:91347, occasional); Prolactinoma (ORPHA:2965, occasional)
- CCDC174 (coiled-coil domain containing 174): severe hypotonia-psychomotor developmental delay-strabismus-cardiac septal defect syndrome (OMIM:616816)
- ABCB7 (ATP binding cassette subfamily B member 7): X-linked sideroblastic anemia with ataxia (OMIM:301310, 1/1)
- WDR26 (WD repeat domain 26): Intellectual disability-seizures-abnormal gait-facial dysmorphism syndrome (ORPHA:513456, occasional)
- TRPV4 (transient receptor potential cation channel subfamily V member 4): Charcot-Marie-Tooth disease axonal type 2C (OMIM:606071); scapuloperoneal spinal muscular atrophy, autosomal dominant (OMIM:181405)

Genes in whose patients this phenotype was looked for and not seen (1):
- MYMK (myomaker, myoblast fusion factor): Carey-Fineman-Ziter syndrome 1 (OMIM:254940, 0/8)
